Organism: Homo sapiens
Source: Harmonizome dataset HMDB Metabolites of Enzymes
Set type: metabolite
Association: protein-metabolite associations by manual literature curation
Measurement: association by literature curation

Genes (34):
- APOA1 (apolipoprotein A1)
- APOA4 (apolipoprotein A4)
- APOA5 (apolipoprotein A5)
- APOB (apolipoprotein B)
- APOC3 (apolipoprotein C3)
- APOE (apolipoprotein E)
- CD36 (CD36 molecule (CD36 blood group))
- CEL (carboxyl ester lipase)
- CES1 (carboxylesterase 1)
- CETP (cholesteryl ester transfer protein)
- CPT1A (carnitine palmitoyltransferase 1A)
- CPT1B (carnitine palmitoyltransferase 1B)
- CPT2 (carnitine palmitoyltransferase 2)
- DGAT1 (diacylglycerol O-acyltransferase 1)
- DGAT2 (diacylglycerol O-acyltransferase 2)
- LIPA (lipase A, lysosomal acid type)
- LIPC (lipase C, hepatic type)
- LIPE (lipase E, hormone sensitive type)
- LIPF (lipase F, gastric type)
- LIPG (lipase G, endothelial type)
- LPL (lipoprotein lipase)
- MGLL (monoglyceride lipase)
- MOGAT1 (monoacylglycerol O-acyltransferase 1)
- MOGAT2 (monoacylglycerol O-acyltransferase 2)
- MOGAT3 (monoacylglycerol O-acyltransferase 3)
- MTTP (microsomal triglyceride transfer protein)
- P4HB (prolyl 4-hydroxylase subunit beta)
- PLB1 (phospholipase B1)
- PNLIP (pancreatic lipase)
- PNLIPRP1 (pancreatic lipase related protein 1)
- PNLIPRP2 (pancreatic lipase related protein 2 (gene/pseudogene))
- PNPLA3 (patatin like domain 3, 1-acylglycerol-3-phosphate O-acyltransferase)
- PNPLA4 (patatin like domain 4, phospholipase and triacylglycerol lipase)
- SLC27A1 (solute carrier family 27 member 1)

Gene list: TG(22:5(7Z,10Z,13Z,16Z,19Z)/18:3(6Z,9Z,12Z)/22:5(7Z,10Z,13Z,16Z,19Z))
Link: http://www.hmdb.ca/metabolites/HMDB55852
